Disease: retinitis pigmentosa 27
Species: Xenopus laevis
Database: Alliance of Genome Resources disease annotations
Description: A retinitis pigmentosa that has material basis in mutation in the NRL gene on chromosome 14q11.
Identifier: DOID:0110397
Synonyms: RP27
Parent terms: is a autosomal dominant disease; is a retinitis pigmentosa
Evidence codes: IEA electronic annotation

Associated genes (2):
- nrl.S (neural retina leucine zipper S homeolog): implicated via orthology, IEA based on NRL (Hsa)
- nrl.L (neural retina leucine zipper L homeolog): implicated via orthology, IEA based on NRL (Hsa)
